interleukin-17 receptor activity
Mus musculus, Gene Ontology annotations

Combining with any member of the interleukin-17 family of cytokines and transmitting the signal from one side of the membrane to the other to initiate a change in cell activity.

Identifier: GO:0030368
Synonyms: IL-17 receptor activity; IL-17R
Parent terms: is a cytokine receptor activity
Child terms with annotated genes: interleukin-27 receptor activity (2)
Aspect: molecular function
Evidence codes: IBA biological aspect of ancestor; IDA direct assay; IEA electronic annotation; ISO sequence orthology

Genes annotated directly (5):
- Il17re (interleukin 17 receptor E): enables, IEA; IBA
- Il17rd (interleukin 17 receptor D): enables, IEA; IBA
- Il17rb (interleukin 17 receptor B): enables, IEA; IBA
- Il17ra (interleukin 17 receptor A): enables, IDA PMID:33723527; IEA; IBA; ISO
- Il17rc (interleukin 17 receptor C): enables, IEA; ISO; IBA

Further genes annotated to more specific terms (2):
Il27ra, Il6st
